voltage-gated sodium channel activity involved in cardiac muscle cell action potential
Mus musculus, Gene Ontology annotations

Enables the transmembrane transfer of a sodium ion by a voltage-gated channel through the plasma membrane of a cardiac muscle cell contributing to the depolarization phase of an action potential. A voltage-gated channel is a channel whose open state is dependent on the voltage across the membrane in which it is embedded.

Identifier: GO:0086006
Parent terms: is a voltage-gated sodium channel activity
Child terms with annotated genes: voltage-gated sodium channel activity involved in AV node cell action potential (1); voltage-gated sodium channel activity involved in bundle of His cell action potential (1); voltage-gated sodium channel activity involved in Purkinje myocyte action potential (1); voltage-gated sodium channel activity involved in SA node cell action potential (1)
Aspect: molecular function
Evidence codes: IBA biological aspect of ancestor; IEA electronic annotation; IMP mutant phenotype; ISO sequence orthology

Genes annotated directly (5):
- Scn10a (sodium channel, voltage-gated, type X, alpha): enables, IBA
- Scn2b (sodium channel, voltage-gated, type II, beta): enables, IMP (occurs in ventricle cardiac muscle) PMID:27932425
- Scn3b (sodium channel, voltage-gated, type III, beta): enables, IMP (occurs in cardiac muscle cell; occurs in ventricle cardiac muscle) PMID:19351516
- Scn4b (sodium channel, type IV, beta): enables, IEA; ISO
- Scn5a (sodium channel, voltage-gated, type V, alpha): enables, IMP (occurs in ventricle cardiac muscle) PMID:11972032; IMP (occurs in cardiac muscle cell) PMID:32109384; IBA; ISO; 1 more
